Set: MP:0010400 increased liver glycogen level
Species: Mus musculus
Database: Enrichr library MGI Mammalian Phenotype 2017
Set type: genes associated with a phenotype

Genes (21):
- Gsk3a (glycogen synthase kinase 3 alpha)
- Adra1b (adrenergic receptor, alpha 1b)
- Fgf21 (fibroblast growth factor 21)
- Cthrc1 (collagen triple helix repeat containing 1)
- Grb10 (growth factor receptor bound protein 10)
- Afp (alpha fetoprotein)
- Eif2ak3 (eukaryotic translation initiation factor 2 alpha kinase 3)
- Crebbp (CREB binding protein)
- Mlxipl (MLX interacting protein-like)
- Hsd11b1 (hydroxysteroid 11-beta dehydrogenase 1)
- Atxn2 (ataxin 2)
- Lepr (leptin receptor)
- Dnajc15 (DnaJ heat shock protein family (Hsp40) member C15)
- Gnmt (glycine N-methyltransferase)
- Cav1 (caveolin 1, caveolae protein)
- Scg5 (secretogranin V)
- Ncoa3 (nuclear receptor coactivator 3)
- Gbe1 (1,4-alpha-glucan branching enzyme 1)
- Agl (amylo-1,6-glucosidase, 4-alpha-glucanotransferase)
- Tub (TUB bipartite transcription factor)
- Lifr (LIF receptor alpha)
